Dural ectasia
Homo sapiens, Human Phenotype Ontology gene annotations

A widening or ballooning of the dural sac surrounding the spinal cord usually at the lumbosacral level.

Identifier: HP:0100775
Parent terms: is a Abnormal spinal meningeal morphology

Genes with this phenotype in their diseases (25):
- THSD4 (thrombospondin type 1 domain containing 4): Familial thoracic aortic aneurysm and aortic dissection (ORPHA:91387, occasional)
- NOTCH3 (notch receptor 3): lateral meningocele syndrome (OMIM:130720); Lateral meningocele syndrome (ORPHA:2789, very frequent)
- EFEMP2 (EGF-like fibulin extracellular matrix protein 2): Familial thoracic aortic aneurysm and aortic dissection (ORPHA:91387, occasional)
- EFEMP1 (EGF-like fibulin extracellular matrix protein 1): cutis laxa, autosomal recessive, type 1d (OMIM:620780, 1/1)
- TGFB2 (transforming growth factor beta 2): Loeys-Dietz syndrome 4 (OMIM:614816, 9/24); Familial thoracic aortic aneurysm and aortic dissection (ORPHA:91387, occasional)
- RASA1 (RAS p21 protein activator 1): Parkes Weber syndrome (ORPHA:90307, occasional)
- RNU5B-1 (RNA, U5B small nuclear 1): neurodevelopmental disorder with seizures and joint laxity (OMIM:621302, 1/4)
- HEY2 (hes related family bHLH transcription factor with YRPW motif 2): Familial thoracic aortic aneurysm and aortic dissection (ORPHA:91387, occasional)
- ACTA2 (actin alpha 2, smooth muscle): Familial thoracic aortic aneurysm and aortic dissection (ORPHA:91387, occasional)
- MYH11 (myosin heavy chain 11): Familial thoracic aortic aneurysm and aortic dissection (ORPHA:91387, occasional)
- PRKG1 (protein kinase cGMP-dependent 1): Familial thoracic aortic aneurysm and aortic dissection (ORPHA:91387, occasional)
- TGFBR1 (transforming growth factor beta receptor 1): Loeys-Dietz syndrome 1 (OMIM:609192, 1/1); Familial thoracic aortic aneurysm and aortic dissection (ORPHA:91387, occasional)
- TGFBR2 (transforming growth factor beta receptor 2): Loeys-Dietz syndrome 2 (OMIM:610168, 3/6); Familial thoracic aortic aneurysm and aortic dissection (ORPHA:91387, occasional)
- ELN (elastin): Familial thoracic aortic aneurysm and aortic dissection (ORPHA:91387, occasional)
- SMAD2 (SMAD family member 2): Familial thoracic aortic aneurysm and aortic dissection (ORPHA:91387, occasional)
- FOXE3 (forkhead box E3): Familial thoracic aortic aneurysm and aortic dissection (ORPHA:91387, occasional)
- MFAP5 (microfibril associated protein 5): aortic aneurysm, familial thoracic 9 (OMIM:616166, 3/4); Familial thoracic aortic aneurysm and aortic dissection (ORPHA:91387, occasional)
- MYLK (myosin light chain kinase): Familial thoracic aortic aneurysm and aortic dissection (ORPHA:91387, occasional)
- MAT2A (methionine adenosyltransferase 2A): Familial thoracic aortic aneurysm and aortic dissection (ORPHA:91387, occasional)
- FBN1 (fibrillin 1): MASS Syndrome (OMIM:604308, 3/4); Marfan syndrome (OMIM:154700, 112/140); progeroid and marfanoid aspect-lipodystrophy syndrome (OMIM:616914, 1/1); 1 more
- NF1 (neurofibromin 1): 17q11 microdeletion syndrome (ORPHA:97685, very rare)
- LOX (lysyl oxidase): aortic aneurysm, familial thoracic 10 (OMIM:617168, occasional); Familial thoracic aortic aneurysm and aortic dissection (ORPHA:91387, occasional)
- TGFB3 (transforming growth factor beta 3): Familial thoracic aortic aneurysm and aortic dissection (ORPHA:91387, occasional)
- SMAD4 (SMAD family member 4): Familial thoracic aortic aneurysm and aortic dissection (ORPHA:91387, occasional)
- SMAD3 (SMAD family member 3): Aneurysm-osteoarthritis syndrome (ORPHA:284984, occasional); aneurysm-osteoarthritis syndrome (OMIM:613795, 11/18); Familial thoracic aortic aneurysm and aortic dissection (ORPHA:91387, occasional)
